Organism: Homo sapiens
Source: GTRD 20.06 (part 1 of 6)
Method: at least one ChIP-seq meta-cluster of the factor in the promoter, -1000 to +100 bp from the transcription start site

Bound genes (17149):
7SK, A1BG, A1BG-AS1, A2M-AS1, A3GALT2, A4GALT, AAAS, AACS, AADAT, AAGAB, AAK1, AAMDC, AAMP, AANAT, AAR2, AARD, AARS2, AARSD1, AASDH, AASDHPPT, AATBC, AATF, ABALON, ABAT, ABCA1,
ABCA11P, ABCA13, ABCA15P, ABCA17P, ABCA2, ABCA3, ABCA4, ABCA5, ABCA7, ABCB10, ABCB6, ABCB7, ABCB8, ABCB9, ABCC1, ABCC12, ABCC13, ABCC3, ABCC4, ABCC5, ABCC5-AS1, ABCC6, ABCC8, ABCC9, ABCD1,
ABCD2, ABCD3, ABCD4, ABCE1, ABCF1, ABCF2, ABCF3, ABCG2, ABCG4, ABHD10, ABHD11, ABHD12, ABHD14A, ABHD14A-ACY1, ABHD14B, ABHD15, ABHD17A, ABHD17B, ABHD17C, ABHD18, ABHD2, ABHD3, ABHD4, ABHD5, ABHD6,
ABHD8, ABI1, ABI2, ABI3, ABI3BP, ABITRAM, ABL1, ABL2, ABLIM1, ABLIM2, ABLIM3, ABR, ABRACL, ABRAXAS1, ABRAXAS2, ABT1, ABTB1, ABTB2, AC000035.1, AC000068.2, AC000403.1, AC001226.1, AC002310.2, AC002310.4, AC002456.1,
AC002470.1, AC002480.4, AC002551.1, AC003070.1, AC003092.1, AC003101.2, AC003102.1, AC003685.1, AC003965.2, AC003982.1, AC003991.1, AC004156.1, AC004233.1, AC004233.2, AC004257.1, AC004466.2, AC004471.1, AC004551.1, AC004706.1, AC004771.3, AC004771.4, AC004803.1, AC004825.2, AC004839.2, AC004854.2,
AC004895.1, AC004908.2, AC004975.2, AC005013.1, AC005154.4, AC005224.1, AC005225.2, AC005229.4, AC005256.1, AC005277.1, AC005288.1, AC005332.1, AC005332.4, AC005342.1, AC005486.1, AC005519.1, AC005520.5, AC005523.1, AC005606.2, AC005609.5, AC005614.1, AC005618.1, AC005625.1, AC005696.1, AC005736.2,
AC005759.1, AC005779.2, AC005785.1, AC005786.2, AC005837.4, AC005912.2, AC005920.1, AC006026.3, AC006058.3, AC006116.9, AC006213.2, AC006238.1, AC006435.3, AC006449.6, AC006483.2, AC006504.7, AC007029.1, AC007100.1, AC007249.1, AC007250.1, AC007405.2, AC007405.3, AC007493.2, AC007601.2, AC007637.1,
AC007656.2, AC007663.3, AC007663.4, AC007686.3, AC007780.1, AC007834.1, AC007881.3, AC007923.4, AC007950.2, AC007952.6, AC007991.3, AC008115.1, AC008280.3, AC008403.3, AC008406.3, AC008438.2, AC008443.4, AC008525.2, AC008543.5, AC008572.1, AC008608.2, AC008622.2, AC008635.1, AC008641.1, AC008667.3,
AC008667.4, AC008686.1, AC008734.2, AC008735.2, AC008736.2, AC008738.1, AC008743.1, AC008750.5, AC008761.1, AC008763.1, AC008764.6, AC008875.1, AC008897.2, AC008993.3, AC009041.1, AC009061.1, AC009093.2, AC009093.4, AC009093.6, AC009097.4, AC009118.2, AC009126.1, AC009133.4, AC009163.6, AC009163.7,
AC009271.1, AC009403.2, AC009486.1, AC009511.2, AC009570.1, AC009720.1, AC009812.1, AC009950.1, AC009955.2, AC009961.1, AC010198.1, AC010205.1, AC010271.2, AC010319.3, AC010319.5, AC010320.1, AC010325.2, AC010327.5, AC010335.1, AC010336.1, AC010487.3, AC010547.2, AC010654.1, AC010719.1, AC010735.2,
AC010761.2, AC010761.5, AC010761.6, AC010913.1, AC010969.1, AC010973.2, AC010980.1, AC010997.3, AC011337.1, AC011374.1, AC011445.2, AC011466.1, AC011468.5, AC011472.3, AC011481.1, AC011491.3, AC011495.3, AC011498.1, AC011500.3, AC011510.1, AC011511.3, AC011731.1, AC011753.2, AC011815.1, AC011840.3,
AC012306.2, AC012313.7, AC012313.9, AC012358.3, AC012366.1, AC012368.1, AC012485.1, AC012501.2, AC012506.2, AC012615.2, AC012676.3, AC013356.3, AC013394.1, AC013451.2, AC013564.1, AC013565.3, AC013726.1, AC015712.1, AC015712.7, AC015795.1, AC015802.4, AC015813.1, AC015813.4, AC015819.2, AC015849.2,
AC015853.2, AC015912.3, AC015936.2, AC016027.1, AC016027.3, AC016257.1, AC016383.1, AC016405.2, AC016526.4, AC016737.2, AC016773.1, AC016831.1, AC016876.3, AC016999.1, AC017083.1, AC017100.1, AC017104.1, AC018521.2, AC018521.3, AC018552.3, AC018653.1, AC018653.3, AC018716.1, AC018761.2, AC018766.1,
AC018866.1, AC018926.2, AC019131.1, AC019254.1, AC019349.1, AC020656.2, AC020658.5, AC020659.2, AC020891.1, AC020900.1, AC020908.1, AC020910.5, AC020922.4, AC020978.4, AC021016.3, AC021188.1, AC021491.1, AC021549.1, AC022007.1, AC022034.4, AC022098.4, AC022146.2, AC022154.1, AC022201.2, AC022364.1,
AC022509.3, AC022509.4, AC022596.2, AC022613.2, AC022706.1, AC022784.3, AC022916.1, AC023300.1, AC023389.1, AC023509.3, AC023790.2, AC024267.6, AC024575.1, AC024619.2, AC024909.1, AC025165.5, AC025259.1, AC025262.1, AC025287.2, AC025766.1, AC026202.2, AC026202.3, AC026333.3, AC026401.1, AC026471.1,
AC026691.1, AC026770.1, AC026785.3, AC026803.1, AC026803.2, AC027031.2, AC027307.1, AC027373.1, AC027449.1, AC027644.3, AC027682.6, AC027796.1, AC027801.3, AC034102.3, AC034102.6, AC034206.1, AC040914.1, AC040977.1, AC044849.1, AC048341.2, AC051619.6, AC051619.7, AC051619.8, AC051649.1, AC053503.5,
AC055811.3, AC062032.1, AC063919.1, AC063947.1, AC064801.1, AC064807.3, AC064836.3, AC067750.1, AC067751.1, AC067817.1, AC067930.1, AC068051.1, AC068189.1, AC068234.3, AC068389.2, AC068418.1, AC068473.5, AC068580.1, AC068675.1, AC068724.1, AC068790.2, AC068790.4, AC068790.6, AC068831.6, AC068987.2,
AC069148.1, AC069185.1, AC069209.1, AC069213.1, AC073046.1, AC073050.1, AC073263.2, AC073283.2, AC073314.1, AC073316.1, AC073389.1, AC073508.3, AC073641.1, AC073842.2, AC073896.4, AC073957.1, AC074032.1, AC074044.1, AC074050.2, AC074099.1, AC074194.1, AC074212.1, AC074286.1, AC078802.1, AC078846.1,
AC078850.2, AC078852.2, AC078883.2, AC079070.1, AC079148.1, AC079178.1, AC079305.1, AC079305.3, AC079313.2, AC079336.1, AC079336.4, AC079447.1, AC079610.1, AC079790.1, AC079834.2, AC080013.5, AC080078.1, AC080129.1, AC083843.2, AC083880.1, AC084018.1, AC084082.1, AC084125.1, AC084211.1, AC084262.1,
AC084809.1, AC087164.1, AC087222.1, AC087239.1, AC087289.2, AC087289.5, AC087388.1, AC087392.5, AC087521.3, AC087623.2, AC087623.3, AC087749.2, AC087752.3, AC090360.1, AC090409.1, AC090587.2, AC090607.5, AC090617.1, AC090617.3, AC090630.1, AC090753.1, AC090791.1, AC090826.2, AC090844.2, AC091045.1,
AC091062.1, AC091212.1, AC091271.1, AC091564.6, AC091849.2, AC092067.1, AC092068.2, AC092119.3, AC092120.1, AC092143.2, AC092171.4, AC092265.1, AC092295.1, AC092431.1, AC092468.1, AC092634.4, AC092687.1, AC092687.2, AC092720.1, AC092807.1, AC092807.2, AC092807.3, AC092944.1, AC093010.2, AC093152.1,
AC093249.2, AC093503.1, AC093503.2, AC093512.1, AC093702.1, AC093904.1, AC096536.2, AC096920.1, AC097358.2, AC097372.1, AC097532.2, AC097724.1, AC098614.1, AC098828.2, AC098850.2, AC098934.4, AC099343.2, AC099508.1, AC099524.1, AC099541.1, AC099811.5, AC100778.3, AC100791.1, AC100791.2, AC100793.2,
AC100835.1, AC100861.2, AC102953.2, AC103724.3, AC103925.1, AC103952.1, AC104123.1, AC104187.1, AC104417.2, AC104472.1, AC104506.1, AC104521.1, AC104532.2, AC104564.3, AC104564.4, AC104640.1, AC104662.2, AC104664.1, AC105020.6, AC105046.1, AC105105.2, AC105137.2, AC105206.1, AC105219.3, AC105935.1,
AC106028.2, AC106028.4, AC106739.1, AC106789.1, AC106799.1, AC106874.1, AC106875.2, AC107884.2, AC108002.1, AC108134.2, AC108488.1, AC108868.2, AC109347.2, AC109492.1, AC110285.5, AC110285.6, AC110769.2, AC111152.2, AC112220.2, AC112236.2, AC112721.2, AC112907.3, AC114271.1, AC114489.1, AC114803.1,
AC114956.1, AC114956.3, AC115102.1, AC115618.1, AC115989.1, AC116021.1, AC116025.2, AC116036.2, AC117383.1, AC117394.2, AC118553.1, AC118754.2, AC118755.1, AC118755.2, AC119427.1, AC120024.1, AC120498.9, AC121338.2, AC121761.2, AC122138.1, AC124057.1, AC124276.1, AC124784.1, AC125494.1, AC125603.1,
AC125613.1, AC126696.1, AC126763.1, AC126773.6, AC127002.2, AC127496.3, AC127521.1, AC127522.1, AC128687.2, AC128709.1, AC128709.3, AC130343.2, AC130371.2, AC132872.1, AC132872.2, AC133552.5, AC133919.1, AC134043.2, AC134312.6, AC134349.1, AC134682.1, AC134772.1, AC135048.2, AC135048.3, AC135050.5,
AC136475.4, AC136475.5, AC136475.7, AC137590.2, AC137834.2, AC137936.1, AC138207.4, AC138466.1, AC138932.2, AC139530.1, AC139887.1, AC142472.1, AC144450.1, AC144836.1, AC145285.3, AC145285.6, AC145423.2, AC145423.3, AC147067.1, AC211433.2, AC231533.1, AC233280.1, AC233992.1, AC239799.1, AC242426.2,
AC242426.3, AC242842.1, AC243547.2, AC243571.2, AC243585.2, AC243654.1, AC244453.2, AC245014.1, AC245014.3, AC245041.2, AC245052.1, AC245140.2, AC246785.3, AC254629.1, AC254633.1, ACAA1, ACAA2, ACACA, ACACB, ACAD10, ACAD11, ACAD8, ACAD9, ACADL, ACADM,
ACADS, ACADSB, ACADVL, ACAP1, ACAP2, ACAP3, ACAT1, ACAT2, ACBD4, ACBD5, ACBD7, ACCS, ACCSL, ACD, ACER2, ACER3, ACHE, ACIN1, ACKR2, ACLY, ACO1, ACO2, ACOT1, ACOT11, ACOT13,
ACOT2, ACOT7, ACOT8, ACOT9, ACOX1, ACOX2, ACOX3, ACP1, ACP2, ACP6, ACP7, ACSF2, ACSF3, ACSL1, ACSL3, ACSL4, ACSL5, ACSL6, ACSL6-AS1, ACSS1, ACSS2, ACSS3, ACTA2, ACTB, ACTG1,
ACTL6A, ACTL8, ACTMAP, ACTN1, ACTN1-DT, ACTN3, ACTN4, ACTR10, ACTR1A, ACTR2, ACTR3, ACTR3C, ACTR5, ACTR6, ACTR8, ACVR1, ACVR1B, ACVR1C, ACVR2A, ACVR2B, ACVR2B-AS1, ACY1, ACY3, ACYP1, ACYP2,
AD000671.3, ADA, ADAM10, ADAM11, ADAM15, ADAM19, ADAM22, ADAM24P, ADAM28, ADAM29, ADAM8, ADAM9, ADAMTS1, ADAMTS10, ADAMTS12, ADAMTS14, ADAMTS17, ADAMTS19, ADAMTS3, ADAMTS5, ADAMTS6, ADAMTS7, ADAMTS7P4, ADAMTS9, ADAMTS9-AS2,
ADAMTSL1, ADAMTSL3, ADAMTSL4, ADAMTSL5, ADAP1, ADAP2, ADAR, ADARB1, ADAT1, ADAT2, ADAT3, ADCK1, ADCK2, ADCK5, ADCY3, ADCY4, ADCY6, ADCY6-DT, ADCY7, ADCY9, ADCYAP1R1, ADD1, ADD2, ADD3, ADD3-AS1,
ADGB-DT, ADGRA2, ADGRA3, ADGRA3P1, ADGRB2, ADGRB3, ADGRD1, ADGRE3, ADGRE5, ADGRF3, ADGRF5, ADGRG1, ADGRG6, ADGRL1, ADGRL2, ADGRL3, ADGRV1, ADH5, ADH5P3, ADHFE1, ADI1, ADIPOR1, ADIPOR2, ADISSP, ADK,
ADM, ADNP, ADNP-AS1, ADNP2, ADO, ADORA2A, ADORA2B, ADPGK, ADPGK-AS1, ADPRH, ADPRHL1, ADPRM, ADPRS, ADRA1B, ADRA2A, ADRA2B, ADRB1, ADRB3, ADRM1, ADSL, ADSS1, AEBP1, AEBP2, AEN, AF111167.1,
AF111169.3, AF129075.2, AF129408.1, AF131216.4, AF213884.3, AFAP1, AFAP1-AS1, AFDN, AFF1, AFF3, AFF4, AFF4-DT, AFG1L, AFG2A, AFG2B, AFG3L1P, AFG3L2, AFMID, AFTPH, AGAP1, AGAP1-IT1, AGAP3, AGBL2, AGBL3, AGBL4,
AGBL4-AS1, AGBL5, AGBL5-AS1, AGER, AGFG1, AGFG2, AGGF1, AGK, AGK-DT, AGL, AGO1, AGO2, AGO3, AGO4, AGPAT1, AGPAT2, AGPAT3, AGPAT4, AGPS, AGPS-DT, AGR2, AGRN, AGT, AGTPBP1, AGTRAP,
AHCTF1, AHCY, AHCYL1, AHCYL2, AHDC1, AHNAK, AHNAK2, AHR, AHRR, AHSA1, AHSA2P, AIDA, AIF1L, AIFM1, AIFM2, AIM2, AIMP1, AIMP2, AIP, AIPL1, AIRE, AIRIM, AJ011931.1, AJM1, AJUBA,
AK1, AK2, AK3, AK4, AK5, AK6, AK7, AK9, AKAP1, AKAP10, AKAP11, AKAP12, AKAP13, AKAP17A, AKAP19, AKAP2, AKAP3, AKAP5, AKAP7, AKAP8, AKAP8L, AKAP9, AKIP1, AKIRIN1, AKIRIN2,
AKNA, AKNAD1, AKR1A1, AKR1B1, AKR1B15, AKR1D1, AKR7A2, AKT1, AKT1S1, AKT2, AKT3, AKTIP, AL008635.1, AL008718.2, AL009181.1, AL020996.1, AL020997.2, AL021578.1, AL021707.8, AL021878.2, AL022157.1, AL022313.2, AL022313.4, AL022315.1, AL022328.1,
AL023803.3, AL023806.1, AL023881.1, AL031428.1, AL031432.3, AL031651.1, AL031663.3, AL031665.2, AL031775.1, AL031775.2, AL031848.2, AL033381.2, AL033528.2, AL034374.1, AL034376.2, AL034428.1, AL034548.1, AL035045.1, AL035420.3, AL035427.1, AL035701.1, AL049597.2, AL049780.2, AL049796.1, AL049836.2,
AL050403.2, AL078587.1, AL078605.1, AL080276.2, AL109614.1, AL109811.4, AL109945.1, AL109976.1, AL110292.1, AL117379.1, AL118558.3, AL121578.3, AL121612.1, AL121672.3, AL121761.1, AL121820.2, AL121890.5, AL121906.1, AL121917.2, AL121944.1, AL121985.1, AL132712.1, AL132801.1, AL132857.1, AL133372.2,
AL133396.2, AL133467.2, AL133481.1, AL133499.1, AL133551.1, AL135905.1, AL135910.1, AL135960.1, AL136115.2, AL136131.3, AL136172.1, AL136301.1, AL136309.4, AL136982.7, AL136985.2, AL137009.1, AL137027.1, AL137060.3, AL137230.1, AL137798.1, AL137802.2, AL137856.1, AL138762.1, AL138767.1, AL138831.1,
AL138831.2, AL138885.2, AL138895.1, AL138962.1, AL138966.2, AL138995.1, AL139023.1, AL139035.1, AL139099.4, AL139118.1, AL139142.1, AL139161.1, AL139246.4, AL139280.1, AL139288.1, AL139384.2, AL139412.1, AL139420.2, AL139424.1, AL139807.1, AL157400.5, AL157813.1, AL157888.1, AL158071.4, AL158151.3,
AL158151.4, AL158152.2, AL158211.3, AL158835.2, AL160291.1, AL160313.1, AL160408.4, AL161421.1, AL161640.1, AL161645.1, AL161668.1, AL161669.3, AL161729.1, AL161756.1, AL161772.1, AL161937.1, AL162171.1, AL162231.2, AL162274.1, AL162274.2, AL162386.2, AL162412.1, AL162431.1, AL162497.1, AL162595.2,
AL162713.1, AL163953.1, AL352984.1, AL353052.2, AL353622.2, AL353708.1, AL353708.3, AL353771.1, AL353801.3, AL353803.4, AL354811.1, AL354824.1, AL354836.1, AL354892.1, AL354919.2, AL355075.4, AL355297.3, AL355472.2, AL355482.1, AL355490.2, AL355802.3, AL356310.1, AL356441.1, AL356488.2, AL356489.1,
AL356859.1, AL357033.3, AL357054.4, AL357078.1, AL357078.2, AL357127.1, AL357314.1, AL358472.3, AL358472.4, AL358613.2, AL358790.1, AL358876.2, AL358933.1, AL359182.1, AL359258.2, AL359317.1, AL359397.1, AL359636.1, AL359710.1, AL359711.2, AL359764.1, AL359878.1, AL360012.1, AL360268.1, AL365295.1,
AL365356.4, AL365436.2, AL390066.1, AL390254.1, AL390866.1, AL391069.3, AL391095.3, AL391262.1, AL392046.1, AL392172.1, AL441943.1, AL441943.2, AL442128.2, AL445237.1, AL445248.1, AL445471.2, AL445490.1, AL445645.1, AL445647.1, AL445685.1, AL449266.1, AL450267.1, AL450345.1, AL450468.2, AL450992.1,
AL451042.1, AL451085.1, AL499627.1, AL512288.1, AL512380.2, AL512488.1, AL512598.1, AL512604.3, AL512625.2, AL513211.1, AL513314.1, AL513314.2, AL513320.1, AL583722.1, AL583722.2, AL589843.1, AL590666.1, AL590714.1, AL590787.1, AL590867.1, AL591222.1, AL592071.1, AL592295.4, AL592494.2, AL596094.1,
AL596223.2, AL596442.2, AL627171.1, AL627230.2, AL645608.1, AL645924.1, AL645939.4, AL645941.1, AL662791.1, AL662844.4, AL662884.1, AL663074.1, AL669970.2, AL691403.2, AL691482.3, AL731577.2, AL732314.6, AL807752.3, AL844908.2, AL928654.2, ALAD, ALCAM, ALDH16A1, ALDH18A1, ALDH1A1,
ALDH1A2, ALDH1B1, ALDH1L1, ALDH1L1-AS2, ALDH1L2, ALDH2, ALDH3A1, ALDH3A2, ALDH3B1, ALDH3B2, ALDH4A1, ALDH5A1, ALDH6A1, ALDH7A1, ALDH9A1, ALDOA, ALDOC, ALG1, ALG10, ALG10B, ALG11, ALG12, ALG13, ALG14, ALG1L2,
ALG1L9P, ALG2, ALG3, ALG5, ALG6, ALG8, ALG9, ALK, ALKBH1, ALKBH2, ALKBH3, ALKBH3-AS1, ALKBH4, ALKBH5, ALKBH6, ALKBH7, ALKBH8, ALMS1, ALMS1P1, ALOX12, ALOX12B, ALOX15, ALOX5, ALOXE3, ALPK2,
ALPL, ALPP, ALS2, ALS2CL, ALYREF, AMACR, AMBRA1, AMD1, AMDHD1, AMDHD2, AMFR, AMH, AMIGO1, AMIGO2, AMMECR1, AMMECR1L, AMN, AMN1, AMN1-AS1, AMOT, AMOTL1, AMOTL2, AMPD2, AMPD3, AMPH,
AMT, AMZ1, AMZ2, AMZ2P1, ANAPC1, ANAPC10, ANAPC11, ANAPC13, ANAPC15, ANAPC16, ANAPC2, ANAPC4, ANAPC5, ANAPC7, ANG, ANGEL1, ANGEL2, ANGPTL2, ANGPTL6, ANK1, ANK2, ANK3, ANKAR, ANKDD1A, ANKDD1B,
ANKEF1, ANKFY1, ANKH, ANKHD1, ANKHD1-DT, ANKHD1-EIF4EBP3, ANKIB1, ANKK1, ANKLE2, ANKMY1, ANKMY2, ANKRA2, ANKRD1, ANKRD10, ANKRD11, ANKRD11-AS2, ANKRD12, ANKRD13A, ANKRD13B, ANKRD13C, ANKRD13C-DT, ANKRD13D, ANKRD16, ANKRD17, ANKRD17-DT,
ANKRD18B, ANKRD2, ANKRD20A11P, ANKRD20A3P, ANKRD20A5P, ANKRD23, ANKRD24, ANKRD26, ANKRD27, ANKRD28, ANKRD29, ANKRD31, ANKRD33B, ANKRD33BP1, ANKRD33BP8, ANKRD34A, ANKRD35, ANKRD36, ANKRD36B, ANKRD36C, ANKRD37, ANKRD39, ANKRD40, ANKRD42, ANKRD42-DT,
ANKRD44, ANKRD46, ANKRD49, ANKRD50, ANKRD52, ANKRD53, ANKRD54, ANKRD6, ANKRD62, ANKRD63, ANKRD65, ANKRD66, ANKRD9, ANKS1A, ANKS1B, ANKS3, ANKS6, ANKZF1, ANLN, ANO1, ANO10, ANO3, ANO6, ANO7, ANO8,
ANOS1, ANP32A, ANP32B, ANP32E, ANTKMT, ANTXR1, ANTXR2, ANXA11, ANXA2, ANXA2R, ANXA2R-AS1, ANXA3, ANXA4, ANXA5, ANXA6, ANXA7, ANXA8, ANXA8L1, ANXA9, AOAH-IT1, AOPEP, AP000347.2, AP000350.5, AP000355.1, AP000640.1,
AP000692.2, AP000697.1, AP000757.2, AP000769.2, AP000781.1, AP000842.1, AP000864.1, AP000879.2, AP000892.1, AP000894.4, AP000936.1, AP001007.2, AP001062.2, AP001107.2, AP001107.3, AP001107.5, AP001160.2, AP001160.3, AP001178.1, AP001180.2, AP001189.5, AP001267.1, AP001267.2, AP001363.2, AP001412.1,
AP001432.1, AP001437.1, AP001453.1, AP001922.6, AP001972.2, AP001972.4, AP002433.1, AP002478.2, AP002761.4, AP002807.1, AP003027.1, AP003031.1, AP003064.2, AP003068.1, AP003071.1, AP003119.1, AP003119.3, AP003396.3, AP003419.2, AP003419.3, AP003501.1, AP003555.1, AP003559.1, AP003680.1, AP003900.1,
AP004609.1, AP004609.3, AP005137.2, AP005264.1, AP005264.4, AP005329.3, AP006287.2, AP006748.1, AP1AR, AP1B1, AP1G1, AP1G2, AP1M1, AP1S1, AP1S2, AP1S3, AP2A1, AP2A2, AP2B1, AP2M1, AP2S1, AP3B1, AP3B2, AP3D1, AP3M1,
AP3M2, AP3S1, AP3S2, AP4B1, AP4E1, AP4M1, AP4S1, AP5B1, AP5M1, AP5S1, AP5Z1, APAF1, APBA1, APBA2, APBA3, APBB1, APBB1IP, APBB2, APBB3, APC, APC2, APCDD1L, APCDD1L-DT, APEH, APEX1,
APEX2, APH1A, APH1B, API5, APIP, APLF, APLN, APLP1, APLP2, APMAP, APOA1, APOA4, APOA5, APOBEC3B, APOBEC3C, APOBEC3D, APOBEC3F, APOBEC3G, APOL2, APOL3, APOLD1, APOM, APOO, APOOL, APP,
APP-DT, APPBP2, APPL1, APPL2, APRT, APTR, APTX, AQP1, AQP11, AQP3, AQP4, AQP5, AQP5-AS1, AQP6, AQP7, AQR, AR, ARAF, ARAP1, ARAP1-AS2, ARAP2, ARAP2-AS1, ARAP3, ARB2A, ARC,
ARCN1, AREG, AREL1, ARF1, ARF3, ARF5, ARF6, ARFGAP1, ARFGAP2, ARFGAP3, ARFGEF1, ARFGEF1-DT, ARFGEF2, ARFIP1, ARFIP2, ARFRP1, ARG2, ARGLU1, ARHGAP1, ARHGAP10, ARHGAP11A, ARHGAP11B-DT, ARHGAP12, ARHGAP17, ARHGAP18,
ARHGAP19, ARHGAP20, ARHGAP21, ARHGAP22, ARHGAP23, ARHGAP24, ARHGAP25, ARHGAP26, ARHGAP27, ARHGAP27P1-BPTFP1-KPNA2P3, ARHGAP28, ARHGAP29, ARHGAP29-AS1, ARHGAP30, ARHGAP31, ARHGAP31-AS1, ARHGAP32, ARHGAP33, ARHGAP35, ARHGAP4, ARHGAP40, ARHGAP42, ARHGAP42-AS1, ARHGAP44, ARHGAP45,
ARHGAP5, ARHGAP9, ARHGDIA, ARHGDIB, ARHGEF1, ARHGEF10, ARHGEF10L, ARHGEF11, ARHGEF12, ARHGEF16, ARHGEF17, ARHGEF17-AS1, ARHGEF18, ARHGEF19, ARHGEF2, ARHGEF2-AS1, ARHGEF26, ARHGEF26-AS1, ARHGEF28, ARHGEF3, ARHGEF37, ARHGEF38, ARHGEF39, ARHGEF40, ARHGEF6,
ARHGEF7, ARHGEF9, ARID1A, ARID1B, ARID2, ARID3A, ARID3B, ARID4A, ARID4B, ARID5A, ARID5B, ARIH1, ARIH2, ARK2N, ARL1, ARL13B, ARL15, ARL16, ARL17A, ARL2, ARL2-SNX15, ARL2BP, ARL3, ARL4A, ARL4C,
ARL4D, ARL5A, ARL6, ARL6IP1, ARL6IP4, ARL6IP5, ARL6IP6, ARL8A, ARL8B, ARMC1, ARMC10, ARMC12, ARMC2, ARMC5, ARMC6, ARMC7, ARMC8, ARMC9, ARMCX1, ARMCX2, ARMCX3, ARMCX4, ARMCX5, ARMCX5-GPRASP2, ARMCX6,
ARMH1, ARMH4, ARNT, ARNT2, ARPC1A, ARPC1B, ARPC2, ARPC3, ARPC4, ARPC4-TTLL3, ARPC5, ARPC5L, ARPIN, ARPIN-AP3S2, ARPP19, ARRB1, ARRB2, ARRDC1, ARRDC1-AS1, ARRDC2, ARRDC3, ARRDC3-AS1, ARSA, ARSG, ARSJ,
ARSK, ARTN, ARV1, ARVCF, AS3MT, ASAH1, ASAH2B, ASAP1, ASAP2, ASAP3, ASB1, ASB13, ASB16-AS1, ASB18, ASB2, ASB6, ASB7, ASB8, ASCC1, ASCC2, ASCC3, ASF1A, ASGR1, ASH1L, ASH2L,
ASIC1, ASL, ASNS, ASNSD1, ASPG, ASPH, ASPHD1, ASPHD2, ASPM, ASPNAT, ASPSCR1, ASS1, ASTE1, ASTILCS, ASTL, ASTN2, ASXL1, ASXL2, ATAD1, ATAD2, ATAD2B, ATAD3A, ATAD3B, ATAD5, ATE1,
ATF1, ATF2, ATF3, ATF4, ATF5, ATF6, ATF6-DT, ATF6B, ATF7, ATF7-NPFF, ATF7IP, ATG10, ATG101, ATG12, ATG13, ATG14, ATG16L1, ATG16L2, ATG2A, ATG3, ATG4A, ATG4B, ATG4C, ATG4D, ATG5,
ATG7, ATG9A, ATG9B, ATIC, ATL1, ATL2, ATL3, ATM, ATMIN, ATN1, ATOH1, ATOH7, ATOH8, ATOSA, ATOSB, ATOX1, ATP10A, ATP10A-DT, ATP10D, ATP11A, ATP11B, ATP11C, ATP12A, ATP13A1, ATP13A2,
ATP13A3, ATP13A4, ATP1A1, ATP1A1-AS1, ATP1A3, ATP1B1, ATP1B3, ATP23, ATP2A1, ATP2A1-AS1, ATP2A2, ATP2A3, ATP2B1, ATP2B1-AS1, ATP2B4, ATP2C1, ATP5F1A, ATP5F1C, ATP5F1D, ATP5F1E, ATP5IF1, ATP5MC1, ATP5MC2, ATP5ME, ATP5MF,
ATP5MF-PTCD1, ATP5MFP1, ATP5MG, ATP5MJ, ATP5MK, ATP5PB, ATP5PD, ATP5PDP1, ATP5PF, ATP5PO, ATP6AP1, ATP6AP1-DT, ATP6AP2, ATP6V0A1, ATP6V0A2, ATP6V0B, ATP6V0C, ATP6V0CP3, ATP6V0D1, ATP6V0D1-DT, ATP6V0E1, ATP6V0E1P1, ATP6V0E2, ATP6V0E2-AS1, ATP6V1A,
ATP6V1B1-AS1, ATP6V1B2, ATP6V1C1, ATP6V1D, ATP6V1E1, ATP6V1E2, ATP6V1F, ATP6V1FP1, ATP6V1G1, ATP6V1G2, ATP6V1G2-DDX39B, ATP6V1H, ATP7A, ATP7B, ATP8B1, ATP8B1-AS1, ATP8B2, ATP8B3, ATP9B, ATPAF1, ATPAF2, ATR, ATRAID, ATRN, ATRNL1,
ATRX, ATXN1, ATXN10, ATXN1L, ATXN2, ATXN2-AS, ATXN2L, ATXN3, ATXN7, ATXN7L1, ATXN7L2, ATXN7L3, AUNIP, AUP1, AURKA, AURKAIP1, AURKB, AVEN, AVL9, AVPI1, AVPR2, AXDND1, AXIN1, AXIN2, AXL,
AZGP1, AZGP1P1, AZGP1P2, AZI2, AZIN1, AZIN2, B2M, B3GALNT1, B3GALNT2, B3GALT4, B3GALT6, B3GALT9, B3GLCT, B3GNT2, B3GNT3, B3GNT4, B3GNT5, B3GNT7, B3GNT8, B4GALNT1, B4GALNT2, B4GALT1, B4GALT1-AS1, B4GALT2, B4GALT3,
B4GALT4, B4GALT5, B4GALT6, B4GALT7, B4GAT1, B4GAT1-DT, B9D1, B9D2, BAALC, BABAM1, BABAM2, BACC1, BACE1, BACE2, BACH2, BAD, BAG1, BAG2, BAG3, BAG4, BAG5, BAG6, BAHCC1, BAHD1, BAIAP2,
BAIAP2-DT, BAIAP2L1, BAIAP2L2, BAIAP3, BAK1, BAMBI, BANF1, BANK1, BANP, BAP1, BARD1, BARHL1, BARX2, BASP1, BATF, BATF2, BATF3, BAX, BAZ1A, BAZ1A-AS1, BAZ1B, BAZ2A, BAZ2B, BBC3, BBIP1,
BBLN, BBOF1, BBS1, BBS12, BBS2, BBS4, BBS7, BBS7-DT, BBS9, BBX, BCAM, BCAN-AS2, BCAP29, BCAP31, BCAR1, BCAR3, BCAS2, BCAS3, BCAS4, BCAT1, BCCIP, BCDIN3D, BCDIN3D-AS1, BCKDHA, BCKDHB,
BCKDK, BCL10, BCL11A, BCL11B, BCL2, BCL2L1, BCL2L11, BCL2L12, BCL2L13, BCL3, BCL6, BCL6B, BCL7A, BCL7B, BCL7C, BCL9, BCL9L, BCLAF1, BCOR, BCORL1, BCR, BCRP2, BCRP8, BCS1L, BCYRN1,
BDH1, BDKRB2, BDNF, BDNF-AS, BDP1, BEAN1, BECN1, BEGAIN, BEND3, BEND6, BEND7, BEST1, BEST3, BET1L, BEX2, BEX4, BEX5, BFAR, BFSP1, BGLAP, BHLHA9, BHLHE40, BHLHE40-AS1, BHLHE41, BICC1,
BICD1, BICD2, BICDL1, BICRA, BICRA-AS2, BICRAL, BIN1, BIN3, BIRC2, BIRC5, BIRC6, BISPR, BIVM, BKGD, BLACAT1, BLCAP, BLM, BLMH, BLOC1S1, BLOC1S2, BLOC1S3, BLOC1S5, BLOC1S5-TXNDC5, BLOC1S6, BLTP1,
BLTP2, BLTP3A, BLTP3B, BLTP3B-DT, BLVRB, BLZF1, BMAL1, BMAL2, BMERB1, BMF, BMI1, BMP1, BMP2K, BMP2K-DT, BMP3, BMP4, BMP6, BMP8A, BMP8B, BMPER, BMPR1A, BMPR1B, BMPR2, BMS1, BMS1P1,
BMS1P4, BMS1P4-AGAP5, BNIP1, BNIP2, BNIP3, BOC, BOD1, BOD1L1, BOK, BOLA1, BOLA3, BOLA3-DT, BOP1, BORA, BORCS5, BORCS7, BORCS8, BPGM, BPHL, BPI, BPNT1, BPNT2, BPTF, BRAF, BRAP,
BRAT1, BRCA1, BRCA2, BRCC3, BRD1, BRD2, BRD3, BRD3OS, BRD4, BRD7, BRD8, BRD9, BRF1, BRF2, BRI3, BRI3BP, BRINP2, BRIX1, BRK1, BRME1, BRMS1, BRMS1L, BROX, BRPF1, BRPF3,
BRSK1, BRSK2, BRWD1, BRWD3, BSCL2, BSDC1, BSG, BSN, BSN-DT, BST2, BSX, BTAF1, BTBD1, BTBD10, BTBD19, BTBD3, BTBD6, BTBD7, BTBD8, BTBD9, BTD, BTF3, BTF3L4, BTF3P14, BTG1,
BTG2, BTG2-DT, BTG3, BTG3-AS1, BTG4, BTK, BTN2A1, BTN2A2, BTN2A3P, BTNL12P, BTNL9, BTRC, BUB1B, BUB3, BUD13, BUD13-DT, BUD23, BUD31, BX005266.1, BX255925.1, BX284668.6, BX323046.1, BX539320.1, BYSL, BZW1,
BZW1-AS1, BZW2, C10orf143, C10orf67, C10orf88, C10orf88B, C10orf90, C10orf95, C10orf95-AS1, C11orf21, C11orf24, C11orf58, C11orf65, C11orf68, C11orf71, C11orf86, C11orf91, C11orf96, C11orf98, C12orf42, C12orf43, C12orf57, C12orf60, C12orf74, C12orf75,
C12orf76, C14orf119, C14orf93, C15orf40, C15orf61, C15orf62, C16orf46, C16orf86, C16orf95, C16orf95-DT, C17orf100, C17orf113, C17orf114, C17orf58, C17orf75, C18orf32, C18orf54, C19orf12, C19orf25, C19orf33, C19orf38, C19orf44, C19orf47, C19orf48P, C19orf53,
C19orf73, C1GALT1, C1GALT1C1, C1orf105, C1orf122, C1orf159, C1orf174, C1orf198, C1orf210, C1orf216, C1orf220, C1orf232, C1orf35, C1orf50, C1orf52, C1orf53, C1orf56, C1orf74, C1QBP, C1QC, C1QL1, C1QL4, C1QTNF1, C1QTNF1-AS1, C1QTNF5,
C1QTNF6, C1RL, C1RL-AS1, C1S, C2, C2-AS1, C20orf141, C20orf96, C21orf58, C21orf91, C22orf23, C22orf39, C22orf46P, C2CD2, C2CD2L, C2CD3, C2CD4A, C2CD4C, C2CD5, C2orf15, C2orf42, C2orf68, C3, C3orf18, C3orf38,
C3orf52, C3orf80, C4orf33, C4orf36, C4orf46, C5AR1, C5orf15, C5orf22, C5orf34, C5orf47, C5orf63, C6orf120, C6orf132, C6orf136, C6orf141, C6orf47, C6orf52, C6orf62, C6orf89, C7orf25, C8G, C8orf33, C8orf44, C8orf48, C8orf58,
C8orf74, C8orf82, C9, C9orf163, C9orf40, C9orf43, C9orf72, C9orf78, C9orf85, CA11, CA13, CA2, CA5B, CA5BP1, CA8, CA9, CAAP1, CAB39, CAB39L, CABCOCO1, CABIN1, CABLES2, CABP1, CABP1-DT, CABYR,
CACFD1, CACHD1, CACNA1A, CACNA1G, CACNA1G-AS1, CACNA1H, CACNA2D1, CACNA2D4, CACNB3, CACNG2, CACNG7, CACTIN, CACTIN-AS1, CACUL1, CACYBP, CAD, CADM1, CADM2, CADPS2, CAGE1, CALB2, CALCA, CALCB, CALCOCO1, CALCOCO2,
CALCR, CALD1, CALHM2, CALHM3, CALM1, CALM2, CALM3, CALR, CALR3, CALU, CAMK1, CAMK1D, CAMK1G, CAMK2B, CAMK2D, CAMK2G, CAMK2N2, CAMK4, CAMKK1, CAMKK2, CAMKMT, CAMLG, CAMP, CAMSAP1, CAMSAP2,
CAMTA1, CAMTA2, CAND1, CANT1, CANX, CAP1, CAP1P2, CAP2, CAPG, CAPN1, CAPN1-AS1, CAPN10, CAPN10-DT, CAPN12, CAPN14, CAPN15, CAPN2, CAPN5, CAPN7, CAPN8, CAPNS1, CAPRIN1, CAPRIN2, CAPS, CAPS2,
CAPZA1, CAPZA2, CAPZB, CARD10, CARD14, CARD19, CARD8, CARD8-AS1, CARD9, CARF, CARHSP1, CARHSP1-DT, CARM1, CARMIL1, CARMIL2, CARMIL3, CARNMT1, CARS1, CARS2, CASC11, CASC18, CASC2, CASC3, CASD1, CASK,
CASKIN2, CASP2, CASP3, CASP4, CASP6, CASP7, CASP8, CASP8AP2, CASP9, CASR, CAST, CASTOR1, CASTOR2, CASTOR3P, CASZ1, CAT, CATIP, CATIP-AS1, CATSPER1, CATSPER2P1, CATSPERD, CATSPERE, CATSPERG, CATSPERT, CATSPERZ,
CAV1, CAV2, CAV2-DT, CAVIN3, CBFA2T2, CBFA2T3, CBFB, CBL, CBLB, CBLL1, CBLN2, CBLN3, CBR3-AS1, CBX1, CBX2, CBX3, CBX3P2, CBX4, CBX5, CBX6, CBX7, CBX8, CBY1, CC2D1A, CC2D1B,
CC2D2A, CC2D2B, CCAR1, CCAR2, CCBE1, CCDC102A, CCDC102B, CCDC106, CCDC107, CCDC110, CCDC112, CCDC117, CCDC12, CCDC121, CCDC122, CCDC124, CCDC125, CCDC126, CCDC127, CCDC13, CCDC134, CCDC136, CCDC137, CCDC138, CCDC14,
CCDC142, CCDC144A, CCDC144CP, CCDC144NL, CCDC146, CCDC148, CCDC149, CCDC150, CCDC157, CCDC159, CCDC160, CCDC163, CCDC167, CCDC169, CCDC169-SOHLH2, CCDC171, CCDC172, CCDC174, CCDC175, CCDC177, CCDC18, CCDC181, CCDC183, CCDC184, CCDC186,
CCDC191, CCDC194, CCDC22, CCDC24, CCDC25, CCDC28A, CCDC28A-AS1, CCDC28B, CCDC3, CCDC30, CCDC32, CCDC38, CCDC39-AS1, CCDC40, CCDC42, CCDC43, CCDC47, CCDC51, CCDC57, CCDC59, CCDC6, CCDC61, CCDC62, CCDC66, CCDC68,
CCDC69, CCDC7, CCDC71, CCDC71L, CCDC74A, CCDC74B, CCDC77, CCDC78, CCDC80, CCDC82, CCDC83, CCDC85A, CCDC85C, CCDC86, CCDC86P2, CCDC87, CCDC88A, CCDC88B, CCDC88C, CCDC88C-DT, CCDC9, CCDC90B, CCDC91, CCDC92, CCDC92B,
CCDC93, CCDC97, CCDC9B, CCER2, CCHCR1, CCL24, CCL26, CCL27, CCL28, CCM2, CCM2L, CCN1, CCN2, CCN3, CCN5, CCNA2, CCNB1, CCNB2, CCNB3, CCNC, CCND1, CCND2, CCND3, CCNDBP1, CCNE1,
CCNE2, CCNF, CCNG1, CCNG2, CCNH, CCNI, CCNI2, CCNJ, CCNJL, CCNK, CCNL1, CCNL2, CCNO, CCNP, CCNQ, CCNT1, CCNT2, CCNY, CCNYL2, CCP110, CCPG1, CCR10, CCR3, CCR7, CCRL2,
CCS, CCSAP, CCSER1, CCSER2, CCT2, CCT3, CCT4, CCT5, CCT6A, CCT6B, CCT6P1, CCT6P3, CCT7, CCT8, CCZ1, CCZ1B, CCZ1P1, CD101-AS1, CD151, CD163L1, CD164, CD22, CD24, CD248, CD274,
CD276, CD2AP, CD2BP2, CD300LG, CD302, CD320, CD34, CD37, CD40, CD44, CD46, CD47, CD55, CD58, CD59, CD63, CD63-AS1, CD68, CD72, CD74, CD81, CD81-AS1, CD82, CD83, CD8A,
CD9, CD99L2, CDA, CDADC1, CDAN1, CDC123, CDC14A, CDC14B, CDC16, CDC20, CDC20-DT, CDC20B, CDC23, CDC25B, CDC25C, CDC27, CDC34, CDC37, CDC37L1, CDC37L1-DT, CDC40, CDC42, CDC42BPA, CDC42BPB, CDC42BPG,
CDC42EP1, CDC42EP2, CDC42EP3, CDC42EP4, CDC42SE1, CDC42SE2, CDC45, CDC50A, CDC5L, CDC6, CDC7, CDC73, CDCA2, CDCA3, CDCA4, CDCA5, CDCA7, CDCA7L, CDCA8, CDCP1, CDH1, CDH10, CDH12, CDH15, CDH18

Factor: CDKN1B (cyclin dependent kinase inhibitor 1B)
